# autosomal dominant intellectual developmental disorder 76

Organism: Rattus norvegicus
Source: Alliance of Genome Resources disease annotations
Evidence codes: IEA electronic annotation

An autosomal dominant intellectual developmental disorder that is characterized by developmental delay, mildly to severely impaired intellectual development with speech and language deficits, and autism and that has material basis in heterozygous mutation in the MARK2 gene on chromosome 11q13.

Associated genes (1):
- Mark2 (microtubule affinity regulating kinase 2): implicated via orthology, IEA based on MARK2 (Hsa)

Identifier: DOID:0081468
Synonyms: INTELLECTUAL DEVELOPMENTAL DISORDER, AUTOSOMAL DOMINANT 76; obsolete autosomal dominant intellectual developmental disorder 76
Parent terms: is a autosomal dominant intellectual developmental disorder
